Oropharyngeal Candidiasis
Homo sapiens, Harmonizome dataset DisGeNET Gene-Disease Associations

Link: https://www.disgenet.org/browser/0/1/0/C0919659
Set type: disease
Association: gene-disease associations curated from genetic association studies
Measurement: genetic association by data aggregation from genome-wide association and other genetic association studies

Genes (27):
- DEFB4A (defensin beta 4A)
- IL22 (interleukin 22)
- IRGM (immunity related GTPase M)
- DEFB103A (defensin beta 103A)
- ARL1 (ARF like GTPase 1)
- EPHA2 (EPH receptor A2)
- BID (BH3 interacting domain death agonist)
- ATG16L1 (autophagy related 16 like 1)
- TRIM21 (tripartite motif containing 21)
- EGFR (epidermal growth factor receptor)
- TLR4 (toll like receptor 4)
- CD207 (CD207 molecule)
- IRS4 (insulin receptor substrate 4)
- TIRAP (TIR domain containing adaptor protein)
- CLEC7A (C-type lectin domain containing 7A)
- AMPH (amphiphysin)
- TRAF3IP2 (TRAF3 interacting protein 2)
- AHR (aryl hydrocarbon receptor)
- BCR (BCR activator of RhoGEF and GTPase)
- LRRCC1 (leucine rich repeat and coiled-coil centrosomal protein 1)
- DEFB103B (defensin beta 103B)
- ELK3 (ETS transcription factor ELK3)
- TLR2 (toll like receptor 2)
- DEFB4B (defensin beta 4B)
- IL17A (interleukin 17A)
- PSAP (prosaposin)
- ZBTB46 (zinc finger and BTB domain containing 46)
